optic choroid
Danio rerio, FishEnrichr library Anatomy GeneRIF

Set type: genes linked to the term through PubMed papers that mention both

Genes (10):
wwtr1, ihhb, sox11a, shha, zic2a, sox4a, yap1, hps5, bcl6aa, ihha
